# retinal dehydrogenase (NAD+) activity

Organism: Bos taurus
Source: Gene Ontology annotations
Aspect: molecular function
Evidence codes: IBA biological aspect of ancestor; IDA direct assay; IEA electronic annotation; ISS sequence or structural similarity

Catalysis of the reaction: retinal + NAD+ + H2O = retinoate + NADH. Acts on both 11-trans and 13-cis forms of retinal.

Genes annotated directly (3):
- ALDH1A1 (aldehyde dehydrogenase 1 family member A1): enables, IDA PMID:7786847; IEA
- AKR1B1 (aldo-keto reductase family 1, member B1 (aldose reductase)): enables, ISS
- ALDH8A1 (aldehyde dehydrogenase 8 family member A1): enables, IBA; IEA; ISS

Genes annotated directly: enables, IEA (5):
- ALDH1A2 (aldehyde dehydrogenase 1 family member A2)
- ALDH1A3 (aldehyde dehydrogenase 1 family member A3)
- ALDH1B1 (aldehyde dehydrogenase 1 family member B1)
- ALDH2 (aldehyde dehydrogenase 2 family member)
- DHRS4 (dehydrogenase/reductase 4)

Identifier: GO:0001758
Parent terms: is a aldehyde dehydrogenase (NAD+) activity
